Relations of Homo sapiens PON1 in curated interaction databases, through Pathway Commons

PON1 interacts with ALB (HPRD) [PMID 6324579]; APOA1 (HPRD) [PMID 16128586]; CDK1 (BioGRID) [PMID 27238966]; CLU (BioGRID/HPRD) [PMID 8292612]; FANCD2 (BioGRID) [PMID 31180492]; HNF4A (BIND) [PMID 14988562]; KLK10 (BioGRID) [PMID 33961781]; MATN2 (BioGRID) [PMID 33961781]; MICALL2 (BioGRID) [PMID 36307841]; MICU2 (IntAct/BioGRID) [PMID 28514442, 33961781]; NDUFB6 (IntAct/BioGRID) [PMID 28514442]; NFYC (IntAct/BioGRID) [PMID 28514442, 33961781]; ONECUT1 (BIND) [PMID 14988562]; PHF11 (BioGRID) [PMID 33961781]; PLK1 (BioGRID) [PMID 27238966]; PON3 (IntAct/BioGRID) [PMID 28514442, 33961781]; RDH13 (IntAct/BioGRID) [PMID 28514442, 33961781]; RNF181 (BioGRID) [PMID 29511261]; RYBP (IntAct/BioGRID) [PMID 34316702]; SFXN5 (IntAct/BioGRID) [PMID 28514442, 33961781]; SNIP1 (BioGRID) [PMID 35945219]; UBE2U (BioGRID) [PMID 33961781].